Organism: Rattus norvegicus
Source: Gene Ontology annotations
Aspect: molecular function
Evidence codes: IDA direct assay; IEA electronic annotation

Genes annotated directly (3):
- Grin1 (glutamate ionotropic receptor NMDA type subunit 1): enables, IDA (has input calcium(2+); has input sodium(1+); has output calcium(2+); has output sodium(1+)) PMID:11823786
- Grin3a (glutamate ionotropic receptor NMDA type subunit 3A): enables, IDA (has input calcium(2+); has input sodium(1+); has output calcium(2+); has output sodium(1+)) PMID:11823786; IEA
- Grin3b (glutamate ionotropic receptor NMDA type subunit 3B): enables, IDA (has input calcium(2+); has input sodium(1+); has output calcium(2+); has output sodium(1+)) PMID:11823786

Genes annotated directly: enables, IEA (5):
Gabre, Glra1, Glra2, Glra3, Glra4

Further genes annotated to more specific terms (52):
Chrna1 Chrna10 Chrna2 Chrna3 Chrna4 Chrna5 Chrna6 Chrna7 Chrna9 Chrnb1 Chrnb2 Chrnb3 Chrnb4 Chrnd Chrne Chrng Gabra1 Gabra2 Gabra3 Gabra4 Gabra5 Gabra6 Gabrb1 Gabrb2 Gabrb3
Gabrd Gabrg1 Gabrg2 Gabrg3 Gabrp Gabrq Gabrr1 Gabrr2 Gabrr3 Glrb Gria1 Gria2 Gria3 Gria4 Grid1 Grid2 Grik1 Grik2 Grik3 Grik4 Grik5 Grin2a Grin2b Grin2c Grin2d
Htr3a Htr3b

GO term: transmitter-gated monoatomic ion channel activity
Enables the transmembrane transfer of an ion by a channel that opens when a specific neurotransmitter has been bound by the channel complex or one of its constituent parts.
Identifier: GO:0022824
Parent terms: is a extracellular ligand-gated monoatomic ion channel activity; is a transmitter-gated channel activity
Child terms with annotated genes: glutamate-gated receptor activity (18); serotonin-gated monoatomic cation channel activity (2); GABA-gated chloride ion channel activity (17); glycine-gated chloride ion channel activity (2); transmitter-gated monoatomic ion channel activity involved in regulation of postsynaptic membrane potential (52)
